Gene set: morphogenesis of an epithelium (GO:0002009)
Species: Caenorhabditis elegans
Database: WormEnrichr library GO Biological Process AutoRIF Predicted zscore
Set type: genes predicted for the term from their co-expression with genes already linked to it

Genes (200):
aat-3, acy-3, aex-3, afd-1, agr-1, ajm-1, alg-1, apa-2, apl-1, asd-2, atf-2, atgp-1, attf-4, B0198.3, B0393.5, bam-2, bicd-1, blmp-1, C02B10.3, C06B8.7, C08G9.2, C09F9.2, C11E4.6, C34C12.6, cbp-1,
cdh-1, cdh-3, cdh-5, cdh-9, chd-7, che-3, chts-1, clc-8, clec-78, col-76, col-99, crb-1, cutl-28, D2005.6, daf-19, ddr-1, ddr-2, deb-1, dep-1, dex-1, dgn-1, din-1, dip-2, dlg-1, dnbp-1,
dre-1, dys-1, ebax-1, egl-19, egl-30, egl-44, egl-46, ephx-1, epi-1, eps-8, exc-7, F10G8.8, F11D5.1, F14B4.1, F14B8.5, F25F8.1, F33G12.6, F42C5.9, F43B10.1, F46H5.4, F47G4.4, F53B3.5, fasn-1, fdgt-1, fhod-1,
fln-2, fmi-1, fmil-1, frm-2, frm-5.1, gei-8, gid-2, gldi-9, gogo-1, grdn-1, grh-1, hbl-1, hlb-1, hum-4, hum-6, ifa-3, igcm-1, inx-5, jac-1, jmjd-3.1, jph-1, K09F5.6, K10D3.4, klc-2, lam-2,
ldb-1, let-4, let-526, let-805, lgl-1, lin-17, lin-59, lrch-1, lrk-1, lron-11, lrp-2, ltd-1, madd-2, magi-1, mig-10, mig-15, mig-38, mig-6, miz-1, myrf-2, nab-1, ncam-1, nid-1, nlr-1, noah-1,
noah-2, osg-1, par-1, pat-2, plx-2, prmn-1, ptp-1, ptp-3, ptr-25, ptrn-1, R03H10.2, rga-2, rga-9, rgl-1, rig-1, rig-3, rpm-1, rrc-1, rsf-1, sax-3, scd-1, sec-16A.2, set-19, shn-1, slo-1,
sma-1, sma-9, spc-1, sup-37, syd-2, syd-9, syg-1, syg-2, sym-1, T04B8.5, T19B10.5, T19C4.1, T28D6.4, tag-278, ten-1, tln-1, tmc-2, tmem-24, toca-1, tol-1, tsp-14, ttx-1, ttyh-1, tub-2, uig-1,
unc-112, unc-33, unc-44, unc-5, unc-53, unc-6, unc-68, unc-70, unc-73, unc-82, unc-83, vab-10, vab-3, W01C8.5, W03G11.4, wdfy-3, wdr-62, Y39G10AR.11, Y64G10A.7, Y75B8A.6, zag-1, zfh-2, zfp-1, ZK287.1, zoo-1
